Organism: Homo sapiens
Source: Human Phenotype Ontology gene annotations

Genes with this phenotype in their diseases (9):
- AEBP1 (AE binding protein 1): Ehlers-Danlos syndrome, classic-like, 2 (OMIM:618000, 1/1)
- AHDC1 (AT-hook DNA binding motif containing 1): AHDC1-related intellectual disability - obstructive sleep apnea - mild dysmorphism syndrome (OMIM:615829, 3/12)
- BPNT2 (3'(2'), 5'-bisphosphate nucleotidase 2): chondrodysplasia with joint dislocations, gPAPP type (OMIM:614078, 1/4)
- KDM6B (lysine demethylase 6B): neurodevelopmental disorder with coarse facies and mild distal skeletal abnormalities (OMIM:618505, 1/1)
- MAB21L2 (mab-21 like 2): colobomatous microphthalmia-rhizomelic dysplasia syndrome (OMIM:615877, 1/6)
- PIEZO2 (piezo type mechanosensitive ion channel component 2): arthrogryposis- oculomotor limitation-electroretinal anomalies syndrome (OMIM:108145, 1/2)
- PRKACB (protein kinase cAMP-activated catalytic subunit beta): cardioacrofacial dysplasia 2 (OMIM:619143, 1/4)
- RYR1 (ryanodine receptor 1): Moderate multiminicore disease with hand involvement (ORPHA:178145, occasional)
- SCARF2 (scavenger receptor class F member 2): van den Ende-Gupta syndrome (OMIM:600920, 2/2)

Phenotype: Recurrent patellar dislocation
Patellar dislocation occurring repeated times.
Identifier: HP:0005001
Synonyms: Recurrent dislocation of patellas
Parent terms: is a Patellar dislocation; is a Recurrent joint dislocation
